PCBP3 (Homo sapiens): relations recorded in curated interaction databases

PCBP3 interacts with ACAA2 (BioGRID) [PMID 35831314]; AGXT (BioGRID) [PMID 33961781]; AKR1B10 (IntAct/BioGRID) [PMID 26186194, 28514442]; ANLN (BioGRID) [PMID 31586073]; APOBEC3C (BioGRID) [PMID 34133714]; ARF6 (IntAct) [PMID 17353931]; ARL2BP (BioGRID) [PMID 33961781]; B4GALNT3 (BioGRID) [PMID 33961781]; B4GAT1 (BioGRID) [PMID 33961781]; BAG1 (BioGRID) [PMID 34428256]; BAP1 (BioGRID) [PMID 35446349]; BBOX1 (IntAct/BioGRID) [PMID 26186194, 28514442, 33961781]; CA6 (BioGRID) [PMID 33961781]; CCDC6 (IntAct/BioGRID) [PMID 28514442, 33961781]; CDC73 (BioGRID) [PMID 27462432]; CELF4 (IntAct/BioGRID) [PMID 32296183]; CEP128 (IntAct/BioGRID) [PMID 26638075]; CFTR (IntAct/BioGRID) [PMID 26618866]; CHMP4B (BioGRID) [PMID 31586073]; CIAO2B (BioGRID) [PMID 23891004]; COLGALT2 (IntAct/BioGRID) [PMID 28514442, 33961781]; COMMD5 (BioGRID) [PMID 33961781]; COPRS (BioGRID) [PMID 33961781]; DCP2 (IntAct/BioGRID) [PMID 26186194, 28514442, 33961781]; DDIT4L (IntAct/BioGRID) [PMID 32296183].
PCBP3 interacts with DDRGK1 (BioGRID) [PMID 32807901]; DDX39A (BioGRID) [PMID 32393512]; DLD (IntAct/BioGRID) [PMID 26186194, 28514442]; DVL3 (IntAct/BioGRID) [PMID 28514442]; ECD (BioGRID) [PMID 33961781]; ECT2 (BioGRID) [PMID 31586073]; EIF3E (BioGRID) [PMID 33961781]; EIF4EBP1 (BioGRID) [PMID 33961781]; ENO2 (BioGRID) [PMID 33961781]; ESR2 (IntAct/BioGRID) [PMID 25604459, 29509190]; FBLN2 (BioGRID) [PMID 33961781]; FBXO4 (BioGRID) [PMID 33961781]; FCGR3B (BioGRID) [PMID 33961781]; FOLR1 (BioGRID) [PMID 34185411]; FTH1 (BioGRID) [PMID 23640898]; GAPDHS (BioGRID) [PMID 33961781]; GBP2 (IntAct/BioGRID) [PMID 28514442]; GCLM (BioGRID) [PMID 33961781]; GFUS (IntAct/BioGRID) [PMID 26186194, 28514442, 33961781]; GNPDA2 (BioGRID) [PMID 33961781]; HDAC10 (IntAct/BioGRID) [PMID 28514442, 33961781]; HECTD3 (BioGRID) [PMID 33961781]; HEXIM1 (BioGRID) [PMID 29845934]; HNRNPLL (BioGRID) [PMID 34133714]; KCTD17 (IntAct/BioGRID) [PMID 26186194, 28514442, 33961781].
PCBP3 interacts with KIF14 (BioGRID) [PMID 31586073]; KIF20A (BioGRID) [PMID 31586073]; KIF23 (BioGRID) [PMID 31586073]; KLRD1 (BioGRID) [PMID 33961781]; KRT81 (BioGRID) [PMID 34133714]; LARP7 (BioGRID) [PMID 29845934]; LGALSL (BioGRID) [PMID 33961781]; MATR3 (IntAct/BioGRID) [PMID 32296183]; MCC (IntAct) [PMID 17353931]; MCTS1 (BioGRID) [PMID 33961781]; MEPCE (BioGRID) [PMID 29845934]; METTL25 (IntAct/BioGRID) [PMID 28514442]; MSRB2 (BioGRID) [PMID 33961781]; MYC (BioGRID) [PMID 35013218]; MYCN (BioGRID) [PMID 35013218]; MYDGF (BioGRID) [PMID 33961781]; MYEOV (BioGRID) [PMID 33961781]; NGB (BioGRID) [PMID 31405213]; NUP43 (IntAct/BioGRID) [PMID 24981860]; NUPR1 (BioGRID) [PMID 32780723]; OCRL (IntAct/BioGRID) [PMID 28514442]; OR4X2 (BioGRID) [PMID 33961781]; PARPBP (BioGRID) [PMID 33961781]; PCBP1 (BioGRID) [PMID 23640898, 33961781]; PCBP2 (BioGRID) [PMID 33961781, 34133714].
PCBP3 interacts with PCM1 (IntAct/BioGRID) [PMID 26638075]; PDCD2L (IntAct/BioGRID) [PMID 26186194, 28514442, 33961781]; PDSS1 (BioGRID) [PMID 33961781]; PFKL (BioGRID) [PMID 22939629]; PIF1 (BioGRID) [PMID 33961781]; PLD6 (BioGRID) [PMID 33961781]; PLOD3 (BioGRID) [PMID 33961781]; PPP1R18 (IntAct/BioGRID) [PMID 26186194, 28514442]; PRC1 (BioGRID) [PMID 31586073]; PRKCE (BioGRID) [PMID 33961781]; PSMA2 (BioGRID) [PMID 33961781]; PSMA5 (BioGRID) [PMID 33961781]; PTBP1 (IntAct/BioGRID) [PMID 16713569, 34133714]; PTBP2 (IntAct/BioGRID) [PMID 16713569]; PTX3 (BioGRID) [PMID 33961781]; PUF60 (IntAct/BioGRID) [PMID 32296183]; QKI (BioGRID) [PMID 34133714]; RAB6B (BioGRID) [PMID 33961781]; RBM39 (BioGRID) [PMID 16051665, 28302793]; RBM47 (IntAct/BioGRID) [PMID 32296183]; REC8 (BioGRID) [PMID 33961781]; RET (BioGRID) [PMID 26638075]; RHOD (IntAct/BioGRID) [PMID 26186194, 28514442]; RNF4 (IntAct/BioGRID) [PMID 32296183]; RNH1 (BioGRID) [PMID 33961781].
PCBP3 interacts with RNPS1 (IntAct) [PMID 17353931]; RTL8B (BioGRID) [PMID 33961781]; RUVBL1 (BioGRID) [PMID 17643375, 34133714]; RUVBL2 (BioGRID) [PMID 17643375]; SAP18 (IntAct) [PMID 17353931]; SDF2L1 (BioGRID) [PMID 33961781]; SGO1 (BioGRID) [PMID 33961781]; SLC39A3 (BioGRID) [PMID 33961781]; SNRPA (IntAct/BioGRID) [PMID 32296183, 34133714]; SPEN (BioGRID) [PMID 22939629]; SRC (IntAct/BioGRID) [PMID 31980649]; SREK1 (BioGRID) [PMID 34133714]; SRSF3 (IntAct/BioGRID) [PMID 32296183, 34133714]; STAU1 (BioGRID) [PMID 36232890]; THTPA (BioGRID) [PMID 33961781]; TLE1 (BioGRID) [PMID 33961781]; TNIK (IntAct) [PMID 17353931]; TRIM25 (IntAct) [PMID 22810585]; TRMT5 (BioGRID) [PMID 33961781]; TYW3 (IntAct/BioGRID) [PMID 28514442, 33961781]; UBE2I (BioGRID) [PMID 34133714]; UFL1 (BioGRID) [PMID 32807901]; WNT16 (IntAct/BioGRID) [PMID 28514442, 33961781]; ZBTB2 (BioGRID) [PMID 33301849]; ZC3HAV1 (BioGRID) [PMID 34133714].
PCBP3 interacts with ZNF514 (BioGRID) [PMID 33961781].